Organism: Schizosaccharomyces pombe
Source: Gene Ontology annotations
Aspect: molecular function
Evidence codes: IEA electronic annotation

Genes annotated directly (1):
- adi1: enables, IEA

GO term: acireductone dioxygenase (Ni2+-requiring) activity
Catalysis of the reaction: 1,2-dihydroxy-5-(methylthio)pent-1-en-3-one + O2 = 3-(methylthio)propanoate + CO + formate.
Identifier: GO:0010308
Parent terms: is a oxidoreductase activity, acting on single donors with incorporation of molecular oxygen, incorporation of two atoms of oxygen
